Organism: Mus musculus
Source: Gene Ontology annotations
Aspect: molecular function
Evidence codes: IBA biological aspect of ancestor; IEA electronic annotation; ISO sequence orthology; ISS sequence or structural similarity

Genes annotated directly (3):
- Brf2 (BRF2, RNA polymerase III transcription initiation factor 50kDa subunit): enables, ISS; ISO
- Maf1 (MAF1 homolog, negative regulator of RNA polymerase III): enables, IEA; ISO
- Mtor (mechanistic target of rapamycin kinase): enables, IEA; ISO

Genes annotated directly: enables, IBA (4):
Snapc4 Snapc3 Bdp1 Brf1

GO term: RNA polymerase III type 3 promoter sequence-specific DNA binding
Binding to a sequence of DNA that is a part of a type 3 promoter that controls transcription by RNA polymerase III (Pol III). A type 3 Pol III promoter is composed of elements upstream of the transcription start site, including a TATA box. The human U6 snRNA gene has a type 3 promoter. Type 3 Pol III promoters have not been observed in S. cerevisiae.
Identifier: GO:0001006
Parent terms: is a RNA polymerase III cis-regulatory region sequence-specific DNA binding
